# regulation of synaptic plasticity (GO:0048167)

Organism: Homo sapiens
Source: miEAA, GO Annotations indirect mature

microRNAs (660):
hsa-miR-6780a-5p hsa-miR-5010-3p hsa-miR-1915-5p hsa-miR-548o-3p hsa-miR-4743-3p hsa-miR-29b-2-5p hsa-miR-203b-3p hsa-miR-6785-5p hsa-miR-548ah-3p hsa-miR-4529-5p hsa-miR-33b-5p hsa-miR-3942-3p hsa-miR-548au-3p hsa-miR-192-3p hsa-miR-527 hsa-miR-548ag hsa-miR-15b-5p hsa-miR-105-5p hsa-miR-204-3p hsa-miR-146b-3p hsa-miR-4300 hsa-miR-1307-3p hsa-miR-6871-3p hsa-miR-335-3p hsa-miR-3690
hsa-miR-107 hsa-miR-4710 hsa-miR-4768-5p hsa-miR-3689d hsa-miR-4723-5p hsa-miR-23b-3p hsa-miR-181d-5p hsa-miR-509-5p hsa-miR-548aj-5p hsa-miR-3173-3p hsa-miR-10a-5p hsa-miR-196b-5p hsa-miR-661 hsa-miR-6809-3p hsa-miR-6795-3p hsa-miR-3672 hsa-miR-1301-3p hsa-miR-2861 hsa-miR-6069 hsa-miR-8066 hsa-miR-126-3p hsa-miR-7111-3p hsa-miR-6893-3p hsa-miR-1247-5p hsa-miR-5047
hsa-miR-6865-5p hsa-miR-6817-3p hsa-miR-32-5p hsa-miR-31-3p hsa-miR-21-5p hsa-miR-1271-5p hsa-miR-3688-3p hsa-miR-16-2-3p hsa-miR-5703 hsa-miR-5196-3p hsa-miR-4638-5p hsa-miR-320d hsa-miR-657 hsa-miR-548x-3p hsa-miR-548g-5p hsa-miR-548f-5p hsa-miR-1295b-5p hsa-miR-6891-5p hsa-miR-329-3p hsa-miR-4699-3p hsa-miR-760 hsa-miR-6779-5p hsa-miR-548ai hsa-miR-515-5p hsa-miR-485-5p
hsa-miR-491-5p hsa-miR-6766-5p hsa-miR-660-3p hsa-miR-98-5p hsa-miR-4753-3p hsa-miR-6787-3p hsa-miR-520a-5p hsa-miR-4712-5p hsa-miR-877-3p hsa-miR-328-5p hsa-miR-320b hsa-miR-6747-5p hsa-miR-6748-3p hsa-miR-4716-5p hsa-miR-4639-5p hsa-miR-944 hsa-miR-3185 hsa-miR-6864-3p hsa-miR-3190-3p hsa-miR-607 hsa-miR-449b-5p hsa-miR-4756-5p hsa-miR-129-5p hsa-miR-586 hsa-miR-222-3p
hsa-miR-6758-3p hsa-miR-6741-5p hsa-miR-4482-5p hsa-miR-2276-3p hsa-miR-744-5p hsa-miR-3926 hsa-miR-548m hsa-miR-6840-3p hsa-miR-128-2-5p hsa-miR-6838-5p hsa-miR-4701-3p hsa-miR-939-5p hsa-miR-517a-3p hsa-miR-6807-5p hsa-miR-4514 hsa-miR-8076 hsa-miR-4669 hsa-miR-6734-3p hsa-miR-125b-2-3p hsa-miR-4488 hsa-miR-423-5p hsa-miR-4517 hsa-miR-593-5p hsa-miR-615-3p hsa-miR-582-3p
hsa-miR-4723-3p hsa-miR-506-5p hsa-miR-500b-3p hsa-miR-676-5p hsa-miR-186-5p hsa-miR-889-3p hsa-miR-7853-5p hsa-miR-4308 hsa-miR-6802-5p hsa-miR-3612 hsa-miR-4254 hsa-miR-297 hsa-miR-6770-5p hsa-miR-1247-3p hsa-miR-6827-3p hsa-miR-4471 hsa-miR-181c-5p hsa-miR-30e-5p hsa-miR-6752-5p hsa-miR-4707-5p hsa-miR-5192 hsa-miR-3679-5p hsa-miR-411-5p hsa-miR-660-5p hsa-miR-375-3p
hsa-miR-122-5p hsa-miR-1976 hsa-miR-4745-3p hsa-miR-195-5p hsa-miR-6726-5p hsa-miR-4464 hsa-miR-4306 hsa-miR-5586-3p hsa-miR-6749-3p hsa-miR-125a-3p hsa-miR-664b-3p hsa-miR-513b-5p hsa-miR-1199-5p hsa-miR-3614-3p hsa-miR-483-3p hsa-miR-376b-3p hsa-miR-373-5p hsa-miR-6800-3p hsa-miR-6867-5p hsa-miR-4527 hsa-miR-605-5p hsa-miR-1292-5p hsa-miR-6133 hsa-miR-32-3p hsa-miR-5692c
hsa-miR-658 hsa-miR-5196-5p hsa-miR-920 hsa-miR-363-3p hsa-miR-1267 hsa-miR-6825-5p hsa-miR-3620-3p hsa-miR-6731-5p hsa-miR-6847-3p hsa-miR-4531 hsa-miR-19a-3p hsa-miR-216b-5p hsa-miR-4323 hsa-miR-376a-3p hsa-miR-629-5p hsa-miR-6509-3p hsa-miR-4670-5p hsa-miR-3657 hsa-miR-29a-5p hsa-miR-4479 hsa-miR-218-5p hsa-miR-1263 hsa-miR-765 hsa-miR-4296 hsa-miR-16-5p
hsa-miR-6839-3p hsa-miR-6748-5p hsa-miR-6511a-5p hsa-miR-6865-3p hsa-miR-4762-3p hsa-miR-92b-3p hsa-miR-4312 hsa-miR-18a-5p hsa-miR-432-5p hsa-miR-335-5p hsa-miR-8485 hsa-miR-6787-5p hsa-miR-1179 hsa-miR-6892-3p hsa-miR-339-5p hsa-miR-1-3p hsa-miR-5591-5p hsa-miR-4749-5p hsa-miR-196a-5p hsa-miR-298 hsa-miR-570-5p hsa-miR-6736-5p hsa-miR-3689b-3p hsa-miR-4292 hsa-miR-3689c
hsa-miR-6792-3p hsa-miR-3136-5p hsa-miR-331-3p hsa-miR-6759-5p hsa-miR-1321 hsa-miR-519d-5p hsa-miR-501-5p hsa-miR-4796-3p hsa-miR-4265 hsa-miR-34c-5p hsa-miR-421 hsa-miR-3714 hsa-miR-369-3p hsa-miR-3157-3p hsa-miR-518a-5p hsa-miR-4726-3p hsa-miR-4530 hsa-miR-6849-3p hsa-miR-6858-3p hsa-miR-5685 hsa-miR-4257 hsa-miR-6808-5p hsa-miR-186-3p hsa-miR-148a-5p hsa-miR-137-3p
hsa-miR-143-5p hsa-miR-4692 hsa-miR-6769b-3p hsa-miR-362-3p hsa-miR-873-3p hsa-miR-342-3p hsa-miR-938 hsa-miR-4716-3p hsa-miR-4445-5p hsa-miR-3180-5p hsa-miR-766-5p hsa-miR-4691-5p hsa-miR-5582-3p hsa-miR-7156-3p hsa-miR-6833-3p hsa-miR-6510-5p hsa-miR-205-5p hsa-miR-30a-3p hsa-miR-6884-5p hsa-miR-3978 hsa-miR-4668-5p hsa-miR-7106-5p hsa-miR-4728-5p hsa-miR-598-3p hsa-miR-4516
hsa-miR-3187-3p hsa-miR-424-5p hsa-miR-4758-3p hsa-miR-766-3p hsa-miR-6776-5p hsa-let-7c-5p hsa-miR-761 hsa-miR-3133 hsa-miR-764 hsa-miR-6753-5p hsa-miR-4533 hsa-miR-3941 hsa-miR-30b-5p hsa-miR-34b-3p hsa-miR-3671 hsa-miR-30a-5p hsa-miR-3975 hsa-miR-3689a-3p hsa-miR-6880-5p hsa-miR-125b-5p hsa-miR-6888-3p hsa-miR-4267 hsa-miR-4303 hsa-miR-7159-5p hsa-miR-1178-3p
hsa-miR-7110-3p hsa-miR-3613-3p hsa-miR-4652-3p hsa-miR-6893-5p hsa-miR-5100 hsa-miR-3189-5p hsa-miR-377-3p hsa-miR-511-3p hsa-miR-4632-3p hsa-miR-190a-3p hsa-miR-3934-5p hsa-miR-4469 hsa-miR-141-5p hsa-miR-141-3p hsa-miR-4687-5p hsa-miR-367-3p hsa-miR-412-3p hsa-miR-1257 hsa-miR-548aj-3p hsa-miR-7157-5p hsa-miR-5589-3p hsa-miR-340-5p hsa-miR-7515 hsa-miR-6751-3p hsa-miR-6128
hsa-miR-3924 hsa-miR-103a-3p hsa-miR-532-3p hsa-miR-30d-3p hsa-miR-6799-5p hsa-miR-136-5p hsa-miR-155-5p hsa-miR-3065-3p hsa-miR-4793-3p hsa-miR-6885-5p hsa-miR-6887-3p hsa-miR-1910-3p hsa-miR-570-3p hsa-miR-922 hsa-miR-8063 hsa-miR-613 hsa-miR-214-3p hsa-miR-6832-3p hsa-miR-548s hsa-miR-8072 hsa-miR-4297 hsa-miR-4446-5p hsa-miR-5197-3p hsa-miR-548p hsa-miR-4690-3p
hsa-miR-6503-5p hsa-miR-6077 hsa-miR-504-3p hsa-miR-4441 hsa-miR-6873-3p hsa-miR-6760-5p hsa-miR-6515-3p hsa-miR-27b-3p hsa-miR-6773-3p hsa-miR-6756-5p hsa-miR-505-3p hsa-miR-4322 hsa-miR-4483 hsa-miR-770-5p hsa-miR-3150a-3p hsa-miR-3679-3p hsa-miR-7152-3p hsa-miR-3184-5p hsa-miR-6826-5p hsa-miR-1343-5p hsa-miR-1908-5p hsa-miR-519e-5p hsa-miR-4494 hsa-miR-875-3p hsa-miR-6818-5p
hsa-miR-181a-2-3p hsa-miR-4720-5p hsa-miR-2113 hsa-miR-4433b-3p hsa-miR-15a-5p hsa-miR-6794-5p hsa-miR-3920 hsa-miR-134-5p hsa-miR-520h hsa-miR-10b-5p hsa-miR-4457 hsa-miR-6793-3p hsa-miR-1262 hsa-miR-6781-5p hsa-miR-1228-3p hsa-miR-215-3p hsa-miR-370-3p hsa-miR-4636 hsa-miR-874-3p hsa-miR-8070 hsa-miR-6873-5p hsa-miR-7844-5p hsa-miR-324-5p hsa-miR-6804-5p hsa-miR-539-5p
hsa-miR-3160-5p hsa-miR-548e-5p hsa-miR-4278 hsa-miR-149-5p hsa-miR-3928-5p hsa-miR-6842-5p hsa-miR-19b-3p hsa-miR-1245b-3p hsa-miR-1237-5p hsa-miR-4463 hsa-miR-6851-5p hsa-miR-34a-5p hsa-miR-1323 hsa-miR-6124 hsa-miR-4769-3p hsa-miR-670-3p hsa-miR-499a-3p hsa-miR-1293 hsa-miR-3184-3p hsa-miR-363-5p hsa-miR-497-5p hsa-miR-4462 hsa-miR-3652 hsa-miR-7-5p hsa-miR-1265
hsa-miR-3202 hsa-miR-181b-5p hsa-miR-202-5p hsa-miR-4775 hsa-miR-548aq-3p hsa-miR-1185-5p hsa-miR-7703 hsa-miR-4667-3p hsa-miR-25-3p hsa-miR-338-5p hsa-miR-3183 hsa-miR-3135b hsa-miR-936 hsa-miR-7110-5p hsa-miR-579-3p hsa-miR-508-5p hsa-miR-5583-3p hsa-miR-223-5p hsa-miR-648 hsa-miR-4697-5p hsa-miR-4434 hsa-miR-4428 hsa-miR-1305 hsa-miR-187-3p hsa-miR-650
hsa-miR-92a-2-5p hsa-miR-5093 hsa-miR-4513 hsa-miR-6832-5p hsa-miR-26b-5p hsa-miR-6806-5p hsa-miR-198 hsa-miR-6883-5p hsa-miR-3123 hsa-miR-3154 hsa-miR-6845-3p hsa-let-7b-5p hsa-miR-4328 hsa-miR-5581-3p hsa-miR-5699-5p hsa-miR-377-5p hsa-miR-490-5p hsa-miR-194-5p hsa-miR-583 hsa-miR-6868-3p hsa-miR-128-1-5p hsa-miR-4772-3p hsa-miR-182-5p hsa-miR-3925-5p hsa-miR-4748
hsa-miR-5696 hsa-miR-513a-3p hsa-miR-548am-3p hsa-miR-8085 hsa-miR-1304-5p hsa-miR-4504 hsa-miR-4270 hsa-miR-642a-5p hsa-miR-6763-5p hsa-miR-4487 hsa-miR-513a-5p hsa-miR-6086 hsa-miR-4766-5p hsa-miR-374b-5p hsa-miR-130b-5p hsa-miR-4430 hsa-miR-3188 hsa-miR-7158-3p hsa-miR-513c-3p hsa-miR-4802-5p hsa-miR-6800-5p hsa-miR-2355-5p hsa-miR-500a-5p hsa-miR-127-5p hsa-miR-3606-3p
hsa-miR-4317 hsa-miR-30b-3p hsa-miR-6774-3p hsa-miR-6074 hsa-miR-892c-5p hsa-miR-5000-3p hsa-miR-206 hsa-miR-142-5p hsa-miR-2467-5p hsa-miR-30c-5p hsa-miR-6745 hsa-miR-578 hsa-miR-1470 hsa-miR-659-3p hsa-miR-30e-3p hsa-miR-5011-5p hsa-miR-873-5p hsa-miR-217-5p hsa-miR-27a-3p hsa-miR-548an hsa-miR-3677-5p hsa-miR-6791-5p hsa-miR-3665 hsa-miR-374a-5p hsa-miR-216a-5p
hsa-miR-485-3p hsa-miR-142-3p hsa-miR-6769a-3p hsa-miR-4739 hsa-miR-663a hsa-miR-455-3p hsa-miR-296-3p hsa-miR-544a hsa-miR-33a-5p hsa-miR-149-3p hsa-miR-7111-5p hsa-miR-1273h-5p hsa-miR-223-3p hsa-miR-5087 hsa-miR-4729 hsa-miR-23a-3p hsa-miR-6765-5p hsa-miR-6805-5p hsa-miR-3157-5p hsa-miR-1912-3p hsa-miR-6499-3p hsa-miR-6857-3p hsa-miR-4779 hsa-miR-4646-5p hsa-miR-6742-3p
hsa-miR-1304-3p hsa-miR-1277-5p hsa-miR-6894-5p hsa-miR-616-5p hsa-miR-3928-3p hsa-miR-3960 hsa-miR-3195 hsa-miR-6806-3p hsa-miR-4311 hsa-miR-1283 hsa-miR-2681-3p hsa-miR-221-3p hsa-miR-3116 hsa-miR-5190 hsa-miR-2276-5p hsa-miR-1276 hsa-miR-96-5p hsa-miR-153-5p hsa-miR-4438 hsa-miR-548ba hsa-miR-7113-5p hsa-let-7e-5p hsa-miR-567 hsa-miR-1538 hsa-miR-6793-5p
hsa-miR-3914 hsa-miR-6134 hsa-miR-4436a hsa-miR-29a-3p hsa-miR-5581-5p hsa-miR-4439 hsa-miR-548j-3p hsa-miR-26a-5p hsa-miR-4771 hsa-miR-6855-3p hsa-miR-181b-3p hsa-miR-329-5p hsa-miR-5692b hsa-miR-548aw hsa-miR-4793-5p hsa-miR-320a-3p hsa-miR-6886-3p hsa-miR-484 hsa-miR-5579-5p hsa-miR-520g-3p hsa-miR-92a-3p hsa-miR-6879-3p hsa-miR-8059 hsa-miR-2116-3p hsa-miR-6502-3p
hsa-miR-495-5p hsa-miR-3667-3p hsa-miR-4310 hsa-miR-5189-3p hsa-miR-3171 hsa-miR-124-3p hsa-miR-4747-5p hsa-miR-340-3p hsa-miR-6871-5p hsa-miR-525-5p hsa-let-7a-5p hsa-miR-5698 hsa-miR-6796-5p hsa-miR-132-5p hsa-miR-1910-5p hsa-miR-517c-3p hsa-miR-17-5p hsa-miR-548q hsa-miR-6870-5p hsa-miR-3619-5p hsa-miR-195-3p hsa-miR-1229-3p hsa-miR-1468-3p hsa-miR-6815-5p hsa-miR-185-5p
hsa-miR-548x-5p hsa-miR-4706 hsa-miR-135b-5p hsa-miR-371b-5p hsa-miR-4286 hsa-let-7d-5p hsa-miR-3118 hsa-miR-1250-3p hsa-miR-5591-3p hsa-miR-181a-5p hsa-miR-3130-5p hsa-miR-603 hsa-miR-487a-3p hsa-miR-4736 hsa-miR-3915 hsa-miR-3144-5p hsa-miR-30d-5p hsa-miR-4644 hsa-miR-6732-5p hsa-miR-3175 hsa-miR-3148 hsa-miR-6754-5p hsa-miR-7154-3p hsa-miR-548ae-3p hsa-miR-5002-5p
hsa-miR-3691-3p hsa-miR-5590-3p hsa-miR-1289 hsa-miR-338-3p hsa-miR-449a hsa-miR-940 hsa-miR-409-5p hsa-miR-183-5p hsa-miR-18a-3p hsa-miR-330-3p
